SB-278538
Homo sapiens, DSigDB

Evidence: kinase inhibitor profiling, GSK panel

Targets (1):
- MAPK14 (mitogen-activated protein kinase 14): 10.75% of control activity at 0.1uM; 7.24% of control activity at 1uM
